Organism: Homo sapiens
Source: Harmonizome dataset GeneRIF Biological Term Annotations
Set type: biological term
Association: gene-biological term associations from literature-supported statements describing functions of genes
Measurement: association by literature curation

Genes (9):
TGFB1, TLR2, DEFB103B, DEFB4A, EGFR, ICAM1, CAMP, APP, CXCL8

Set: epidermidis
